# meiotic sister chromatid cohesion

Organism: Arabidopsis thaliana
Source: Gene Ontology annotations
Aspect: biological process
Evidence codes: IBA biological aspect of ancestor; IEA electronic annotation; IGI genetic interaction; IMP mutant phenotype

The cell cycle process in which sister chromatids of a replicated chromosome are joined along the entire length of the chromosome during meiosis.

Genes annotated directly (8):
- AT5G23610 (DYAD protein): involved in, IEA
- ATB' BETA (Protein phosphatase 2A regulatory B subunit family protein): acts upstream of or within, IGI with ATB' ALPHA PMID:30061120 | involved in, IBA
- CTF7 (protein CTF7): involved in, IMP PMID:26813623
- AT1G11060 (WAPL (Wings apart-like protein regulation of heterochromatin) protein): involved in, IMP PMID:25033056; IMP PMID:26813623
- ATB' ALPHA (Protein phosphatase 2A regulatory B subunit family protein): acts upstream of or within, IGI with ATB' BETA PMID:30061120 | involved in, IBA
- SWI1 (SWITCH1): involved in, IEA
- AT1G61030 (WAPL (Wings apart-like protein regulation of heterochromatin) protein): involved in, IMP PMID:25033056; IMP PMID:26813623
- EMB2773 (PHD finger family protein): acts upstream of or within, IMP PMID:19228337

Genes annotated directly: involved in, IBA (7):
- AT3G21650 (Protein phosphatase 2A regulatory B subunit family protein)
- ATB' GAMMA (Protein phosphatase 2A regulatory B subunit family protein)
- ATB' DELTA (serine/threonine protein phosphatase 2A 55 kDa regulatory subunit B prime delta)
- AT1G13460 (Protein phosphatase 2A regulatory B subunit family protein)
- AT5G25510 (Protein phosphatase 2A regulatory B subunit family protein)
- AT3G26020 (Protein phosphatase 2A regulatory B subunit family protein)
- AT3G54930 (Protein phosphatase 2A regulatory B subunit family protein)

Further genes annotated to more specific terms (9):
AT3G10440, AT5G04320, AT3G44960, AT2G20635, AT5G05510, SYN1, AT5G12360, SCC3, BUBR1

Identifier: GO:0051177
Parent terms: is a sister chromatid cohesion
Child terms with annotated genes: male meiosis sister chromatid cohesion (2); female meiosis sister chromatid cohesion (2); meiosis I sister chromatid cohesion (2); establishment of meiotic sister chromatid cohesion (1); maintenance of meiotic sister chromatid cohesion (4); meiotic sister chromatid cohesion, centromeric (5)
